pseudouridine synthase activity
Saccharomyces cerevisiae S288C, Gene Ontology annotations

Catalysis of the reaction: a uridine in RNA = a pseudouridine in RNA. Conversion of uridine in an RNA molecule to pseudouridine by rotation of the C1'-N-1 glycosidic bond of uridine in RNA to a C1'-C5.

Identifier: GO:0009982
Parent terms: is a intramolecular transferase activity
Child terms with annotated genes: tRNA pseudouridine synthase activity (8); snRNA pseudouridine synthase activity (3); rRNA pseudouridine synthase activity (3)
Aspect: molecular function
Evidence codes: EXP inferred from experiment; IBA biological aspect of ancestor; IDA direct assay; IEA electronic annotation; IGI genetic interaction; IMP mutant phenotype; ISA sequence alignment

Genes annotated directly (10):
- CBF5 (pseudouridine synthase CBF5): contributes to, IDA PMID:15962000 | enables, IDA PMID:21131909; IMP PMID:9472021; IEA; IBA; 1 more
- DEG1 (pseudouridine synthase DEG1): enables, IEA
- PUS1 (pseudouridine synthase PUS1): enables, IDA PMID:10356324; IDA PMID:31477916; EXP PMID:9671058; IEA
- PUS2 (pseudouridine synthase PUS2): enables, IGI with PUS1 PMID:17684231; IMP PMID:17684231; IEA
- PUS4 (pseudouridine synthase PUS4): enables, IDA PMID:9358157; IGI with YNCB0002W PMID:9358157; IGI with YNCD0023C PMID:9358157; IGI with YNCF0005C PMID:9358157; 9 more
- PUS5 (pseudouridine synthase PUS5): enables, IDA PMID:25219674; IEA; IBA
- PUS6 (pseudouridine synthase PUS6): enables, IDA PMID:11406626; IMP PMID:11406626; IEA; IBA
- PUS7 (pseudouridine synthase PUS7): enables, IDA PMID:12682021; IMP PMID:12682021; EXP PMID:14561887; IMP PMID:18332121; 5 more
- PUS9 (pseudouridine synthase PUS9): enables, IDA PMID:15466869; IMP PMID:15466869; IDA PMID:25219674; IEA; 1 more
- RIB2 (bifunctional DRAP deaminase/tRNA pseudouridine synthase RIB2): enables, IDA PMID:15466869; IMP PMID:15466869; IEA; IBA

Complexes and other annotated entities (1):
- Box H/ACA ribonucleoprotein complex: enables, IDA PMID:22085967
